immunodeficiency 59
Drosophila melanogaster, Alliance of Genome Resources disease annotations

A B cell and dendritic cell deficiency characterized by granulocytopenia, B-cell and dentritic cell deficiency, recurrent septic infections of the respiratory tract, skin, and mucous membranes, and stress-induced hypoglycemia that has material basis in homozygous or compound heterozygous mutation in the HYOU1 gene on chromosome 11q23.3.

Identifier: DOID:0111974
Synonyms: granulocytopenia with immunoglobin abnormality; granulocytopenia with immunoglobulin abnormality; HYOU1-RELATED CONDITION; IMD59; immunodeficiency 59 and hypoglycemia
Parent terms: is a autosomal recessive disease; is a B cell and dendritic cell deficiency; is a agranulocytosis; is a agammaglobulinemia
Evidence codes: IEA electronic annotation

Associated genes (1):
- Grp170 (Grp170 co-chaperone): implicated via orthology, IEA based on HYOU1 (Hsa)
